Organism: Gallus gallus
Source: Gene Ontology annotations
Aspect: biological process
Evidence codes: IEA electronic annotation; IMP mutant phenotype

Genes annotated directly (1):
- WNT11 (Wnt family member 11): involved in, IMP (occurs in dermomyotome) PMID:24671096

Genes annotated directly: involved in, IEA (6):
AHDC1, COL1A1, COL1A2, ITGA6, PSEN1, VPS33B

GO term: skin morphogenesis
The process in which the anatomical structures of the skin are generated and organized. The skin is the external membranous integument of an animal. In vertebrates the skin generally consists of two layers, an outer nonsensitive and nonvascular epidermis (cuticle or skarfskin) composed of cells which are constantly growing and multiplying in the deeper, and being thrown off in the superficial layers, as well as an inner, sensitive and vascular dermis (cutis, corium or true skin) composed mostly of connective tissue.
Identifier: GO:0043589
Parent terms: is a animal organ morphogenesis; part of skin development
